Organism: Homo sapiens
Source: CellMarker 2.0
Tissue: Blood
Condition: Leukemia

Marker genes (6):
- CD34 (CD34 molecule): experiment (PMID 33785864)
- CSF3R (colony stimulating factor 3 receptor): reported as CD114; experiment (PMID 33785864)
- IL2RA (interleukin 2 receptor subunit alpha): reported as CD25; experiment (PMID 33785864)
- IL3RA (interleukin 3 receptor subunit alpha): reported as CD123; experiment (PMID 33785864)
- KIT (KIT proto-oncogene, receptor tyrosine kinase): reported as CD117; experiment (PMID 33785864)
- PROM1 (prominin 1): reported as CD133; experiment (PMID 33785864)

Cell type: Leukemic stem cell, Blood, Leukemia
Papers: Phenotypic characterization of leukemia-initiating stem cells in chronic myelomonocytic leukemia. Leukemia 2021 (PMID 33785864)
